Organism: Bos taurus
Source: Gene Ontology annotations
Aspect: biological process
Evidence codes: IBA biological aspect of ancestor; IEA electronic annotation; ISS sequence or structural similarity

Genes annotated directly (5):
- PSEN2 (presenilin 2): involved in, IBA
- ITPR3 (inositol 1,4,5-trisphosphate receptor type 3): involved in, IEA; ISS
- ZNHIT1 (zinc finger HIT-type containing 1): involved in, ISS; IEA
- PSEN1 (presenilin 1): involved in, IBA
- WFS1 (wolframin ER transmembrane glycoprotein): involved in, IEA; IBA

Genes annotated directly: involved in, IEA (13):
CYP27B1, SELENON, CALB1, TRPV5, ANKH, ABCC6, CALHM5, JPH2, PTH, WNK4, FGF23, SLC24A4, FAM20A

Further genes annotated to more specific terms (109):
TRPA1, FATE1, TMEM165, EDN1, CASR, SLC35G1, ATP2B4, SLC24A5, MICU1, PKHD1, SLC24A1, SLC10A7, MCU, CLCC1, CDH5, GCM2, STOML2, TPCN2, RYR1, HTR2B, SLC8A3, PML, RYR3, ATP1B1, RMDN3,
EDN2, SLC24A3, HCRTR2, NPPC, PDZD8, ATP13A4, TRPC3, TNFRSF11A, TMEM178A, PACS2, HTR2A, VAPB, ITPR1, SLC24A2, VPS54, CCL5, TRPC6, LOC407218, DHRS7C, DRD3, WNT5A, DMTN, TSPOAP1, STIM1, MAIP1,
TMCO1, SLC30A1, DRD4, OSBPL2, CDH23, MICU3, HCRTR1, CCDC47, FKBP1B, CCL3, ATP2A1, STC1, CCL8, ANXA6, CAV1, BAK1, RYR2, SLC8A2, CD40, ATP13A5, RGN, KCNH1, TGM2, CACNA1A, EDNRA,
STC2, TRPC4, STIM2, SV2B, LETM1, CAV3, SLC8A1, ATP2B2, SMDT1, CAV2, TUNAR, PLN, CHRNA7, KCTD17, CNR1, KCNK16, A0AAA9S9T4, ATP2B1, NPTN, MCUR1, CALB2, SPPL2C, TRPC1, TRPC7, ASPH,
AFG3L2, ATP13A1, SYNPO, TRPC2, ATP2C1, PTH1R, MCUB, SELENOK, ATP2A3

GO term: calcium ion homeostasis
Any process involved in the maintenance of an internal steady state of calcium ions within an organism or cell.
Identifier: GO:0055074
Synonyms: regulation of calcium ion concentration
Parent terms: is a monoatomic cation homeostasis; is a inorganic ion homeostasis
Child terms with annotated genes: intracellular calcium ion homeostasis (114)
